Organism: Homo sapiens
Source: Rat Genome Database disease ontology annotations
Evidence codes: IAGP association of genotype and phenotype; ISS sequence or structural similarity

Genes annotated directly (1):
- NLRP3 (NLR family pyrin domain containing 3): IAGP from ClinVar; IAGP from OMIM; IAGP from ClinVar PMID:11687797; 8 more

Disease: familial cold autoinflammatory syndrome 1
A familial cold autoinflammatory syndrome characterized by autosomal dominant inheritance that has material basis in heterozygous mutation in the NLRP gene on chromosome 1q44.
Identifier: DOID:0090062
Synonyms: CAPS1; CRYOPYRIN-ASSOCIATED PERIODIC SYNDROME 1; FCAS1
Parent terms: is a autosomal dominant disease; is a familial cold autoinflammatory syndrome
